# marginal zone lymphoma

Organism: Mus musculus
Source: Alliance of Genome Resources disease annotations
Evidence codes: IEA electronic annotation

A B-cell lymphoma arising from the marginal zone of lymphoid tissues that is characterized by the presence of small to medium sized atypical lymphocytes.

Associated genes (2):
- H2-Aa (histocompatibility 2, class II antigen A, alpha): implicated via orthology, IEA based on HLA-DQA1 (Hsa)
- H2-Ab1 (histocompatibility 2, class II antigen A, beta 1): implicated via orthology, IEA based on HLA-DQB1 (Hsa)

Further genes annotated to more specific terms (5):
- Bcl10 (B cell leukemia/lymphoma 10)
- Cd79b (CD79B antigen)
- Cxcr4 (C-X-C motif chemokine receptor 4)
- Malt1 (MALT1 paracaspase)
- Birc3 (baculoviral IAP repeat-containing 3)

Identifier: DOID:0050748
Synonyms: marginal zone B-cell lymphoma
Parent terms: is a B-cell lymphoma
Child terms with annotated genes: splenic marginal zone lymphoma (1); extranodal marginal zone lymphoma of mucosa-associated lymphoid tissue (5)
